Organism: Drosophila melanogaster
Source: Gene Ontology annotations
Aspect: cellular component
Evidence codes: EXP inferred from experiment; IBA biological aspect of ancestor; IDA direct assay; IEA electronic annotation; ISS sequence or structural similarity; TAS traceable author statement

Genes annotated directly (20):
- boca (boca): located in, IDA PMID:12581524
- CaBP1 (calcium-binding protein 1): located in, EXP PMID:22158613; IEA
- CG10029 (uncharacterized protein): located in, ISS
- CG2145 (uncharacterized protein): located in, EXP PMID:37803019; IEA
- CG31139 (uncharacterized protein): located in, ISS; IEA
- CG31915 (uncharacterized protein): located in, ISS; IEA
- CG6766 (uncharacterized protein): is active in, IBA | located in, IEA
- CG7484 (uncharacterized protein): is active in, IBA | located in, IEA
- CG8476 (uncharacterized protein): is active in, IBA
- Eogt (EGF-domain O-GlcNAc transferase): is active in, IBA | located in, IDA PMID:22158438; IEA
- GCS2alpha (Glucosidase 2 alpha subunit): located in, ISS
- Grp170 (Grp170 co-chaperone): located in, ISS; IEA
- Hsc70-3 (Heat shock protein 70 cognate 3): is active in, IBA | located in, ISS; IEA
- Mipp1 (Multiple inositol polyphosphate phosphatase 1): is active in, IBA
- Mipp2 (Multiple inositol polyphosphate phosphatase 2): is active in, IBA
- N (Notch): located in, TAS
- ninaA (neither inactivation nor afterpotential A): located in, IDA PMID:1913822
- O-fut1 (O-fucosyltransferase 1): located in, IDA PMID:15692013; IEA
- rumi (rumi): located in, IDA PMID:18243100; IEA
- Uggt (UDP-glucose-glycoprotein glucosyltransferase): located in, EXP PMID:11535823; EXP PMID:7729408; IEA

Genes annotated directly: located in, IEA (30):
Calr, CG15539, CG15864, CG18233, CG18234, CG18749, CG1924, CG31013, CG31016, CG31524, CG31650, CG32199, CG32201, CG34345, CG9698, ERp60, Gp93, Pdi, PH4alphaEFB, PH4alphaMP, PH4alphaNE1, PH4alphaNE2, PH4alphaNE3, PH4alphaPV, PH4alphaSG1,
PH4alphaSG2, scf, Sil1, Torsin, wbl

GO term: endoplasmic reticulum lumen
The volume enclosed by the membranes of the endoplasmic reticulum.
Identifier: GO:0005788
Synonyms: cisternal lumen; endoplasmic reticulum cisterna; ER cisterna; ER lumen
Parent terms: is a intracellular organelle lumen; part of endoplasmic reticulum
